Organism: Xenopus tropicalis
Source: Alliance of Genome Resources disease annotations
Evidence codes: IEA electronic annotation

Associated genes (39):
- csnk2b (casein kinase 2 beta): marker via orthology, IEA based on CSNK2B (Hsa)
- lnpep (leucyl/cystinyl aminopeptidase): marker via orthology, IEA based on LNPEP (Hsa)
- hnrnpm (heterogeneous nuclear ribonucleoprotein M): marker via orthology, IEA based on HNRNPM (Hsa)
- fgf1 (fibroblast growth factor 1): marker via orthology, IEA based on FGF1 (Hsa)
- tgfbr1 (transforming growth factor beta receptor I): implicated via orthology, IEA based on Tgfbr1 (Rno)
- sfrp1 (secreted frizzled-related protein 1): marker via orthology, IEA based on SFRP1 (Hsa)
- bak1 (BCL2 antagonist/killer 1): marker via orthology, IEA based on BAK1 (Hsa)
- pten (phosphatase and tensin homolog): marker via orthology, IEA based on PTEN (Hsa)
- tsc2 (TSC complex subunit 2): marker via orthology, IEA based on TSC2 (Hsa)
- wnt5b (Wnt family member 5B): marker via orthology, IEA based on WNT5B (Hsa)
- ccng1 (cyclin G1): marker via orthology, IEA based on CCNG1 (Hsa)
- LOC100135405 (uncharacterized LOC100135405): marker via orthology, IEA based on COMT (Hsa) | implicated via orthology, IEA based on COMT (Hsa)
- ptk2 (protein tyrosine kinase 2): implicated via orthology, IEA based on PTK2 (Hsa)
- LOC116408900 (progesterone receptor-like): implicated via orthology, IEA based on PGR (Hsa)
- parp1 (poly(ADP-ribose) polymerase 1): marker via orthology, IEA based on Parp1 (Rno)
- bax (BCL2-associated X protein): marker via orthology, IEA based on Bax (Rno)
- pgr (progesterone receptor): implicated via orthology, IEA based on PGR (Hsa)
- ptger3 (prostaglandin E receptor 3): marker via orthology, IEA based on PTGER3 (Hsa)
- pcna (proliferating cell nuclear antigen): marker via orthology, IEA based on PCNA (Hsa), Pcna (Rno)
- fgf7 (fibroblast growth factor 7): marker via orthology, IEA based on FGF7 (Hsa)
- ezh2 (enhancer of zeste 2 polycomb repressive complex 2 subunit): marker via orthology, IEA based on Ezh2 (Rno)
- pdgfb (platelet derived growth factor subunit B): marker via orthology, IEA based on PDGFB (Hsa)
- bcl2 (B-cell CLL/lymphoma 2): marker via orthology, IEA based on BCL2 (Hsa), Bcl2 (Rno)
- myc (MYC proto-oncogene, bHLH transcription factor): implicated via orthology, IEA based on Myc (Rno)
- fzd2 (frizzled class receptor 2): marker via orthology, IEA based on FZD2 (Hsa)
- mki67 (marker of proliferation Ki-67): implicated via orthology, IEA based on Mki67 (Rno)
- cav1 (caveolin 1): marker via orthology, IEA based on CAV1 (Hsa)
- xrcc1 (X-ray repair complementing defective repair in Chinese hamster cells 1): implicated via orthology, IEA based on XRCC1 (Hsa)
- comt.2 (catechol-O-methyltransferase gene 2): marker via orthology, IEA based on COMT (Hsa) | implicated via orthology, IEA based on COMT (Hsa)
- kif5c (kinesin family member 5C): marker via orthology, IEA based on KIF5C (Hsa)
- bcl2l1 (BCL2 like 1): marker via orthology, IEA based on BCL2L1 (Hsa)
- nos3 (nitric oxide synthase 3): marker via orthology, IEA based on NOS3 (Hsa)
- comt (catechol-O-methyltransferase): implicated via orthology, IEA based on COMT (Hsa) | marker via orthology, IEA based on COMT (Hsa)
- hmga2 (high mobility group AT-hook 2): implicated via orthology, IEA based on HMGA2 (Hsa)
- mmp2 (matrix metallopeptidase 2): marker via orthology, IEA based on MMP2 (Hsa)
- faslg (Fas ligand): marker via orthology, IEA based on FASLG (Hsa)
- fgf2 (fibroblast growth factor 2): marker via orthology, IEA based on FGF2 (Hsa)
- ar (androgen receptor): implicated via orthology, IEA based on AR (Hsa)
- pdgfa (platelet derived growth factor subunit A): marker via orthology, IEA based on PDGFA (Hsa)

Further genes annotated to more specific terms (14):
col4a1 ada cd44 fh gstm1 dapk1 ada.2 bet1l nuak1 col4a2 tnrc6b irs1 ntm col6a3

Disease: leiomyoma
A cell type benign neoplasm that is a benign tumor of smooth muscle cells.
Identifier: DOID:127
Synonyms: fibroid; fibroids; Fibroid Tumor; Fibroid Tumors; Fibroid Uterus; Fibromyoma
Parent terms: is a cell type benign neoplasm; is a Muscle Tissue Neoplasms
Child terms with annotated genes: uterine fibroid (14); leiomyomatosis (2)
